Organism: Homo sapiens
Source: Probes & Drugs

Targets (4):
- FFP: biochemical pActivity 4.35
- KDM4E (lysine demethylase 4E): biochemical pActivity 4.4
- RORC (RAR related orphan receptor C): biochemical pActivity 4.62
- TGR: biochemical pActivity 4.7

Compound: NSC49652
